GO term: lipid catabolic process
Species: Bos taurus
Database: Gene Ontology annotations
Description: The chemical reactions and pathways resulting in the breakdown of lipids, compounds soluble in an organic solvent but not, or sparingly, in an aqueous solvent.
Identifier: GO:0016042
Synonyms: lipid breakdown; lipid catabolism; lipid degradation; lipolysis
Parent terms: is a lipid metabolic process; is a catabolic process
Child terms with annotated genes: steroid catabolic process (14); isoprenoid catabolic process (8); fatty acid catabolic process (58); lipopolysaccharide catabolic process (1); phospholipid catabolic process (28); glycolipid catabolic process (16); sphingolipid catabolic process (29); glycerolipid catabolic process (37); fatty acid derivative catabolic process (10)
Aspect: biological process
Evidence codes: IBA biological aspect of ancestor; IEA electronic annotation; ISS sequence or structural similarity

Genes annotated directly (3):
- LIPE (lipase E, hormone sensitive type): involved in, IEA; ISS
- PPT1 (palmitoyl-protein thioesterase 1): involved in, IEA; ISS; ISS PMID:8895569
- PLA1A (phospholipase A1 member A): involved in, IBA

Genes annotated directly: involved in, IEA (54):
- PNPLA6 (patatin like phospholipase domain containing 6)
- PNLIPRP2 (pancreatic lipase related protein 2)
- PLA2G4B (phospholipase A2, group IVB (cytosolic))
- PLA2G5 (phospholipase A2 group V)
- PLCB4 (phospholipase C beta 4)
- LIPH (lipase H)
- PLCZ1 (phospholipase C zeta 1)
- PLCG2 (phospholipase C gamma 2)
- A0AAA9SYG2
- PLA2G2F (phospholipase A2 group IIF)
- LIPI (lipase I)
- ABHD15 (abhydrolase domain containing 15)
- PLCG1 (phospholipase C gamma 1)
- LOC615045 (phospholipase A2, membrane associated)
- PNPLA2 (patatin like phospholipase domain containing 2)
- PLCB2 (phospholipase C beta 2)
- PLCL1 (phospholipase C like 1 (inactive))
- CLPS (colipase)
- PNPLA3 (patatin like domain 3, 1-acylglycerol-3-phosphate O-acyltransferase)
- PLA2G4D (phospholipase A2 group IVD)
- SIRT2 (sirtuin 2)
- LOC100297709 (patatin-like phospholipase domain containing 3)
- LOC613966 (group 10 secretory phospholipase A2)
- PLA2G12B (phospholipase A2 group XIIB)
- PLCH2 (phospholipase C eta 2)
- PLCXD3 (phosphatidylinositol specific phospholipase C X domain containing 3)
- LOC507201 (phospholipase A2, group IIA (platelets, synovial fluid))
- PLA2G4E (phospholipase A2 group IVE)
- PLCE1 (phospholipase C epsilon 1)
- CASP6 (caspase 6)
- PLCH1 (phospholipase C eta 1)
- LRCOL1 (leucine rich colipase like 1)
- PLCL2 (phospholipase C like 2)
- APOC2 (apolipoprotein C2)
- OC90 (otoconin 90)
- PNPLA1 (patatin like phospholipase domain containing 1)
- PNPLA4 (patatin like phospholipase domain containing 4)
- CLPSL2 (colipase like 2)
- PLA2G2C (phospholipase A2 group IIC)
- PLCD3 (phospholipase C delta 3)
- PLA2G2E (phospholipase A2 group IIE)
- LOC112443425 (group IID secretory phospholipase A2-like)
- PLA2G2D4 (calcium-dependent phospholipase A2 PLA2G2D4)
- PLA2G2D3 (calcium-dependent phospholipase A2 PLA2G2D3)
- PNPLA7 (patatin like phospholipase domain containing 7)
- PNPLA8 (patatin like phospholipase domain containing 8)
- APOA4 (apolipoprotein A4)
- PLA2G6 (phospholipase A2 group VI)
- LOC521383 (phospholipase A2, group IIA (platelets, synovial fluid))
- LPL (lipoprotein lipase)
- CYP1B1 (cytochrome P450 family 1 subfamily B member 1)
- PLA2G4F (phospholipase A2 group IVF)
- PLA2G1B (phospholipase A2 group IB)
- PLCB1 (phospholipase C beta 1)

Further genes annotated to more specific terms (143):
- A0A3Q1LS03
- A0AAA9T4D8
- A0ABI0NQ98
- AADAC (arylacetamide deacetylase (esterase))
- ABCD1 (ATP binding cassette subfamily D member 1)
- ABCD2 (ATP binding cassette subfamily D member 2)
- ABCD3 (ATP binding cassette subfamily D member 3)
- ABCD4 (ATP binding cassette subfamily D member 4)
- ABHD1 (abhydrolase domain containing 1)
- ABHD12 (abhydrolase domain containing 12, lysophospholipase)
- ABHD12B (abhydrolase domain containing 12B)
- ABHD16A (abhydrolase domain containing 16A, phospholipase)
- ABHD2 (abhydrolase domain containing 2, acylglycerol lipase)
- ABHD3 (abhydrolase domain containing 3, phospholipase)
- ABHD6 (abhydrolase domain containing 6, acylglycerol lipase)
- ACAA2 (acetyl-CoA acyltransferase 2)
- ACAD10 (acyl-CoA dehydrogenase family member 10)
- ACADL (acyl-CoA dehydrogenase long chain)
- ACADM (acyl-CoA dehydrogenase medium chain)
- ACADS (acyl-CoA dehydrogenase short chain)
- ACADVL (acyl-CoA dehydrogenase very long chain)
- ACAT1 (acetyl-CoA acetyltransferase 1)
- ACER1 (alkaline ceramidase 1)
- ACER2 (alkaline ceramidase 2)
- ACER3 (alkaline ceramidase 3)
- ACOT8 (acyl-CoA thioesterase 8)
- ACOX1 (acyl-CoA oxidase 1)
- ACOX2 (acyl-CoA oxidase 2)
- ACOX3 (acyl-CoA oxidase 3, pristanoyl)
- ACOXL (acyl-CoA oxidase like)
- ADHFE1 (alcohol dehydrogenase iron containing 1)
- ADIPOQ (adiponectin, C1Q and collagen domain containing)
- AIG1 (androgen induced 1)
- AOAH (acyloxyacyl hydrolase)
- APOA2 (apolipoprotein A2)
- APOA5 (apolipoprotein A5)
- APOC3 (apolipoprotein C3)
- ASAH1 (N-acylsphingosine amidohydrolase 1)
- ASAH2 (N-acylsphingosine amidohydrolase 2)
- BCO1 (beta-carotene oxygenase 1)
- BCO2 (beta-carotene oxygenase 2)
- CEL (carboxyl ester lipase)
- CPS1 (carbamoyl-phosphate synthase 1)
- CPT1A (carnitine palmitoyltransferase 1A)
- CPT1B (carnitine palmitoyltransferase 1B)
- CPT1C (carnitine palmitoyltransferase 1C)
- CPT2 (carnitine palmitoyltransferase 2)
- CRAT (carnitine O-acetyltransferase)
- CROT (carnitine O-octanoyltransferase)
- CYP19A1 (cytochrome P450 family 19 subfamily A member 1)
- CYP1A1 (cytochrome P450 family 1 subfamily A member 1)
- CYP1A2 (cytochrome P450 family 1 subfamily A member 2)
- CYP24A1 (cytochrome P450 family 24 subfamily A member 1)
- CYP26A1 (cytochrome P450 family 26 subfamily A member 1)
- CYP26B1 (cytochrome P450 family 26 subfamily B member 1)
- CYP26C1 (cytochrome P450 family 26 subfamily C member 1)
- CYP27A1 (cytochrome P450 family 27 subfamily A member 1)
- CYP27B1 (cytochrome P450 family 27 subfamily B member 1)
- CYP2W1 (cytochrome P450 family 2 subfamily W member 1)
- CYP46A1 (cytochrome P450 family 46 subfamily A member 1)
- CYP7A1 (cytochrome P450 family 7 subfamily A member 1)
- DAGLA (diacylglycerol lipase alpha)
- DAGLB (diacylglycerol lipase beta)
- DECR1 (2,4-dienoyl-CoA reductase 1)
- DECR2 (2,4-dienoyl-CoA reductase 2)
- DGKD (diacylglycerol kinase delta)
- DPEP1 (dipeptidase 1)
- DPEP2 (dipeptidase 2)
- ECH1 (enoyl-CoA hydratase 1)
- ECHDC1 (ethylmalonyl-CoA decarboxylase 1)
- ECHDC2 (enoyl-CoA hydratase domain containing 2)
- ECHS1 (enoyl-CoA hydratase, short chain 1)
- ECI1 (enoyl-CoA delta isomerase 1)
- EHHADH (enoyl-CoA hydratase and 3-hydroxyacyl CoA dehydrogenase)
- ENPP2 (ectonucleotide pyrophosphatase/phosphodiesterase 2)
- ETFA (electron transfer flavoprotein subunit alpha)
- ETFB (electron transfer flavoprotein subunit beta)
- FAAH (fatty acid amide hydrolase)
- FABP4 (fatty acid binding protein 4, adipocyte)
- FGF23 (fibroblast growth factor 23)
- FITM2 (fat storage inducing transmembrane protein 2)
- FUCA1 (alpha-L-fucosidase 1)
- GALC (galactosylceramidase)
- GBA1 (glucosylceramidase beta 1)
- GBA2 (glucosylceramidase beta 2)
- GBA3 (glucosylceramidase beta 3)
- GCDH (glutaryl-CoA dehydrogenase)
- GDPD3 (glycerophosphodiester phosphodiesterase domain containing 3)
- GLA (galactosidase alpha)
- GLB1 (galactosidase beta 1)
- GLYATL2 (glycine-N-acyltransferase like 2)
- GM2A (ganglioside GM2 activator)
- HACL1 (2-hydroxyacyl-CoA lyase 1)
- HACL2 (2-hydroxyacyl-CoA lyase 2)
- HADH (hydroxyacyl-CoA dehydrogenase)
- HADHA (hydroxyacyl-CoA dehydrogenase trifunctional multienzyme complex subunit alpha)
- HADHB (hydroxyacyl-CoA dehydrogenase trifunctional multienzyme complex subunit beta)
- HEXA (hexosaminidase subunit alpha)
- HEXB (hexosaminidase subunit beta)
- HSD11B1 (hydroxysteroid 11-beta dehydrogenase 1)
- HSD17B10 (hydroxysteroid 17-beta dehydrogenase 10)
- HSD17B4 (hydroxysteroid 17-beta dehydrogenase 4)
- HSD17B6 (hydroxysteroid 17-beta dehydrogenase 6)
- LIPC (lipase C, hepatic type)
- LIPG (lipase G, endothelial type)
- LOC508916 (carboxylesterase 1-like)
- LOC511425 (acyl-CoA dehydrogenase family, member 10)
- LPIN3 (lipin 3)
- MGLL (monoglyceride lipase)
- MMUT (methylmalonyl-CoA mutase)
- MTLN (mitoregulin)
- NAGA (alpha-N-acetylgalactosaminidase)
- NEU1 (neuraminidase 1)
- NEU2 (neuraminidase 2)
- NEU3 (neuraminidase 3)
- NEU4 (neuraminidase 4)
- NUDT19 (nudix hydrolase 19)
- OXCT1 (3-oxoacid CoA-transferase 1)
- PCCB (propionyl-CoA carboxylase subunit beta)
- PHYH (phytanoyl-CoA 2-hydroxylase)
- PLA2G15 (phospholipase A2 group XV)
- PLA2G4A (phospholipase A2 group IVA)
- PLA2G7 (phospholipase A2 group VII)
- PLD2 (phospholipase D2)
- PLPP6 (phospholipid phosphatase 6)
- PNLIP (pancreatic lipase)
- PNLIPRP3 (pancreatic lipase related protein 3)
- PPARD (peroxisome proliferator activated receptor delta)
- SCP2 (sterol carrier protein 2)
- SGPL1 (sphingosine-1-phosphate lyase 1)
- SLC27A2 (solute carrier family 27 member 2)
- SMPD1 (sphingomyelin phosphodiesterase 1)
- SMPD2 (sphingomyelin phosphodiesterase 2)
- SMPD3 (sphingomyelin phosphodiesterase 3)
- SMPD4 (sphingomyelin phosphodiesterase 4)
- SMPD5 (sphingomyelin phosphodiesterase 5)
- SMPDL3A (sphingomyelin phosphodiesterase acid like 3A)
- SMPDL3B (sphingomyelin phosphodiesterase acid like 3B)
- SPP1 (secreted phosphoprotein 1)
- SRD5A3 (steroid 5 alpha-reductase 3)
- SYNJ1 (synaptojanin 1)
- VPS54 (VPS54 subunit of GARP complex)
- YWHAH (tyrosine 3-monooxygenase/tryptophan 5-monooxygenase activation protein eta)
